Organism: Bos taurus
Source: Gene Ontology annotations
Aspect: biological process
Evidence codes: IBA biological aspect of ancestor; IEA electronic annotation; ISS sequence or structural similarity

Genes annotated directly (2):
- CYRIB (CYFIP related Rac1 interactor B): involved in, ISS
- FADD (Fas associated via death domain): involved in, ISS; IEA

Genes annotated directly: involved in, IBA (19):
- A0A3Q1NAG4
- AZGP1 (alpha-2-glycoprotein 1, zinc-binding)
- BoLA (major histocompatibility complex, class I, A)
- CD1A (CD1a molecule)
- CD1B5 (T-cell surface glycoprotein CD1b-1-like)
- CD1D (CD1D antigen, d polypeptide)
- CD1E (CD1e molecule)
- E1BI37
- G3N2K2
- G3X693
- G3X7K3
- LOC100336795 (UL16-binding protein 3)
- LOC512672 (major histocompatibility complex, class I)
- LOC783508 (UL16-binding protein 27-like)
- P13752
- P13753
- ULBP13 (UL16 binding protein 13)
- ULBP17 (UL16-binding protein 17)
- ULBP21 (UL16 binding protein 21)

Genes annotated directly: involved in, IEA (4):
BOLA-DRA, IL12B, IL23A, STX7

Further genes annotated to more specific terms (2):
MR1, NECTIN2

GO term: positive regulation of T cell mediated cytotoxicity
Any process that activates or increases the frequency, rate or extent of T cell mediated cytotoxicity.
Identifier: GO:0001916
Synonyms: positive regulation of T cell mediated apoptosis; positive regulation of T cell mediated cell death; positive regulation of T cell mediated cell killing; positive regulation of T lymphocyte mediated cytotoxicity; positive regulation of T-cell mediated apoptosis; positive regulation of T-cell mediated cell death
Parent terms: is a positive regulation of leukocyte mediated cytotoxicity; is a regulation of T cell mediated cytotoxicity; is a positive regulation of T cell mediated immunity
Regulates: positively regulates T cell mediated cytotoxicity
Child terms with annotated genes: positive regulation of T cell mediated cytotoxicity directed against tumor cell target (1); susceptibility to T cell mediated cytotoxicity (1)
